Organism: Homo sapiens
Source: ChEA3 tissue library, urinary
Content: genes co-expressed with the factor in samples of this tissue

Co-expressed genes (300):
HCFC1, TMEM201, RAVER1, CHERP, LMNB2, KHSRP, INCENP, SETD1A, PPRC1, NUP62, XRCC3, DNAAF5, GTPBP3, ENTREP3, NOC2L, MAP1S, E2F1, MED26, TONSL, ADAT3, H2AX, UHRF1, GTSE1, GMEB2, DNMT1,
WIZ, VARS1, POLD1, TCOF1, PRRC2A, PLAGL2, ZC3H18, NUP188, DHX30, LRWD1, HASPIN, TBC1D10B, SLC7A1, IRAK1, NDOR1, CDT1, DHX37, PLK1, CCDC85C, IPO4, TRIM28, STRN4, ENTR1, PRR7, ACTMAP,
GRWD1, REXO1, ESPL1, PELP1, TNPO2, CCNF, ZNF687, TTLL12, PKN3, CSNK1E, NACC1, KRI1, KIF24, SGTA, SMPD4, RBM14, MBD3, PRCC, HROB, AP3D1, MYBL2, E2F2, THOP1, RABL6, DOT1L,
DDX54, MIEF1, BCORL1, DCAF15, ZNF282, ELK1, PTBP1, ISL2, HNRNPUL1, CHAF1A, FOXK2, ZNF296, TBL3, ZC3H4, SPINDOC, RANGAP1, PIP5K1A, PFAS, EIF4G1, ZNF764, CTB-50L17.10, CDCA4, LARP1, DAXX, TEDC1,
RANBP3, HIC2, DOLPP1, MCM5, CDCA5, CSK, SF3A1, AMH, RP11-424C20.2, DUS3L, EDC3, EN2, FOXRED2, RCC1, UCK2, DPF1, MNX1, SBF1, ZNF142, SIGMAR1, TCF3, LRFN3, SF3A2, RADIL, CAD,
UBQLN4, TRIM11, RBM10, RECQL4, FOXM1, FOXO3B, GTF3C5, NCLN, POM121C, ILF3, RNPS1, SCAF1, UBE2O, KIFC1, KIF7, MAZ, CARM1, ESS2, LLGL1, SART1, POM121, ARMC6, WDR5, MDC1, MCM2,
NOC4L, ZNF777, TROAP, RAD54L, TWNK, NELFB, GEMIN4, RNF40, FOXG1, KLF16, EDC4, NUMBL, SNAPC4, PKMYT1, ARHGAP39, ARHGDIA, UPF1, MRPL4, PRRT4, PRDM13, AARS2, SAMD1, DLX2, ERCC2, SNX18P7,
CDKN2A, DHX34, TIMM44, TXLNA, IGF2BP1, NLE1, KCNC1, DCLRE1B, SMARCA4, LRRC47, MEN1, PKN1, WDR62, SCRIB, DPP9, DAZAP1, GTPBP1, MAP2K2, SF3B3, GRK6, CBX2, FZD9, MTA2, YTHDF1, ZNF668,
SAPCD2, TP73, ATAD3A, SP9, RP11-552F3.12, ZFP64, INTS1, CERS1, FANCG, KMT5A, INPP5E, DDA1, UBIAD1, PGAM5, UBE2S, FANCE, WRAP73, BYSL, PDXP, ZNF689, PPAN, P2RY11, DDX39A, CCDC97, ORC1,
TELO2, SRRT, SUV39H1, FANCA, PPP5C, BCOR, CLSPN, HIRA, TRIM65, TICRR, CIZ1, RBM15B, CENPO, CAPN15, ZNF212, MAML1, AXIN1, MYBBP1A, NOP2, FSD1, CC2D1A, CSNK1G2, LINC02693, IFRD2, MCM7,
RNF220, PUSL1, ZNF787, NT5DC2, CAND2, TOMM40, TAB1, JPH1, GNG13, NCAPH2, FBXL19, SAC3D1, NKX3-2, TARS2, BAP1, NCAPD2, SMIM45, PHF13, SF3B4, KATNB1, BRD4, C9orf40, ZBED4, NELFA, INTS5,
BRME1, GDF1, PPP6R1, RUVBL2, DVL2, NKX2-5, TP53TG5, CDK5R1, DENND4B, MEPCE, MCM10, CDCA8, PPP2R5D, YARS1, MCM4, SYMPK, IP6K1, CRKL, AURKB, EFNA2, ATF4, SMG5, TAF5L, ATP5MF-PTCD1, FKRP

Transcription factor: GATAD2A (GATA zinc finger domain containing 2A)
